Organism: Caenorhabditis elegans
Source: WormBase anatomy annotations

Genes expressed here (33):
- arl-13 (ADP-ribosylation factor-like protein 13B): WBPaper00024444
- arl-6 (ADP-ribosylation factor-like protein 6): WBPaper00024444
- bas-1 (Aromatic-L-amino-acid decarboxylase): uncertain, WBPaper00024422
- bbs-5 (BBSome complex member bbs-5): WBPaper00013451
- ceh-13 (Homeobox protein ceh-13): WBPaper00005911
- che-13 (Intraflagellar transport protein che-13): WBPaper00005786
- che-2 (WD_REPEATS_REGION domain-containing protein): WBPaper00003761
- chn-1 (E3 ubiquitin-protein ligase CHIP): uncertain, WBPaper00006537
- cho-1 (High-affinity choline transporter 1): WBPaper00049020
- dmd-3 (Doublesex- and mab-3-related transcription factor dmd-3): WBPaper00031953
- eat-20 (Abnormal pharyngeal pumping eat-20): WBPaper00003907
- eff-1 (Protein kinase domain-containing protein): uncertain, WBPaper00005122
- egl-2 (Potassium voltage-gated channel protein eag): uncertain, WBPaper00003771
- gly-2 (Alpha-1,6-mannosylglycoprotein 6-beta-N-acetylglucosaminyltransferase): WBPaper00005377
- hsp-43 (SHSP domain-containing protein): uncertain, WBPaper00004387
- ins-2 (putative insulin-like peptide beta-type 2): WBPaper00004623
- ldb-1 (LIM domain-binding protein 1;LIM interaction domain-containing protein): WBPaper00004360
- lov-1 (Location of vulva defective 1): WBPaper00003680
- mab-20 (Semaphorin-2A): WBPaper00003939
- mab-21 (Protein male abnormal 21): WBPaper00004801
- mab-23 (DM domain-containing protein mab-23): WBPaper00005463
- mab-3 (Protein male abnormal 3): WBPaper00004324
- mec-6 (Mechanosensory abnormality protein 6): WBPaper00005591
- nhr-22 (Nuclear hormone receptor family member nhr-22): uncertain, WBPaper00006194
- osm-5 (Intraflagellar transport protein 88 homolog): WBPaper00004603
- pdfr-1 (Calcitonin receptor-like protein 1): uncertain, WBPaper00031656
- pkd-2 (Polycystin-2): WBPaper00003680; WBPaper00004854; WBPaper00031505
- rcan-1 (Calcipressin-like protein): uncertain, WBPaper00005829
- sop-3 (Mediator complex subunit 1;Mediator of RNA polymerase II transcription subunit 1.1): WBPaper00004616
- unc-103 (Cyclic nucleotide-binding domain-containing protein;Potassium voltage-gated channel unc-103): uncertain, WBPaper00027020
- unc-130 (Forkhead box protein unc-130): WBPaper00004380
- unc-17 (Vesicular acetylcholine transporter unc-17): WBPaper00049020
- unc-18 (Acetylcholine regulator unc-18): uncertain, WBPaper00028400

Genes expressed here: WBPaper00024175 (4):
- bbs-1 (BBSome complex member BBS1)
- bbs-2 (BBSome complex member bbs-2)
- bbs-8 (Tetratricopeptide repeat protein 8)
- osm-12 (BBSome complex member bbs-7)

Genes expressed here: uncertain, WBPaper00013489 (13):
twk-9 cwp-2 hlh-10 cwp-4 cwp-1 tbb-4 AH6.3 ceh-48 ces-2 srw-140 egl-46 cwp-3 aptf-4

Structure: R3AL
Post-embryonic cell of pedigree V6L.papppaaa, male sensory rays, neuron, striated rootlet.
Identifier: WBbt:0004036
Synonyms: V6L.papppaaa
Parent terms: is a post-embryonic cell; is a R3A; part of ray 3 left
